GO term: 15-hydroxyprostaglandin-D dehydrogenase (NADP+) activity
Species: Homo sapiens
Database: Gene Ontology annotations
Description: Catalysis of the reaction: NADP+ + (5Z,13E)-(15S)-9-alpha,15-dihydroxy-11-oxoprosta-5,13-dienoate = NADPH + H+ + (5Z,13E)-9-alpha-hydroxy-11,15-dioxoprosta-5,13-dienoate.
Identifier: GO:0047020
Parent terms: is a oxidoreductase activity, acting on the CH-OH group of donors, NAD or NADP as acceptor
Aspect: molecular function
Evidence codes: IDA direct assay; IEA electronic annotation; ISS sequence or structural similarity

Genes annotated directly (2):
- CBR1 (carbonyl reductase 1): enables, IEA; ISS
- AKR1C3 (aldo-keto reductase family 1 member C3): enables, IDA PMID:22170488
